Organism: Danio rerio
Source: Gene Ontology annotations
Aspect: biological process
Evidence codes: IMP mutant phenotype; ISS sequence or structural similarity

Genes annotated directly (9):
- kif6 (kinesin family member 6): acts upstream of or within, IMP PMID:25283277
- mib1 (MIB E3 ubiquitin protein ligase 1): acts upstream of or within, IMP PMID:23409159
- loxl3a (lysyl oxidase like 3a): involved in, ISS
- slc16a2 (solute carrier family 16 member 2): acts upstream of or within, IMP PMID:24877564
- loxl3b (lysyl oxidase like 3b): involved in, ISS
- pogza (pogo transposable element derived with ZNF domain a): acts upstream of or within, IMP PMID:25533962
- hmx3a (H6 family homeobox 3a): acts upstream of or within, IMP PMID:33077489
- exosc2 (exosome component 2): acts upstream of or within, IMP PMID:33333712
- celsr3 (cadherin, EGF LAG seven-pass G-type receptor 3): acts upstream of or within, IMP PMID:38429302

Further genes annotated to more specific terms (54):
- ccdc57 (coiled-coil domain containing 57)
- cdc73 (cell division cycle 73, Paf1/RNA polymerase II complex component, homolog (S. cerevisiae))
- cdh2 (cadherin 2, type 1, N-cadherin (neuronal))
- cfap298 (cilia and flagella associated protein 298)
- clp1 (cleavage factor polyribonucleotide kinase subunit 1)
- cox5ab (cytochrome c oxidase subunit 5Ab)
- dbx1a (developing brain homeobox 1a)
- dbx1b (developing brain homeobox 1b)
- dla (deltaA)
- dlc (deltaC)
- dld (deltaD)
- dnaaf1 (dynein axonemal assembly factor 1)
- draxina (dorsal inhibitory axon guidance protein a)
- draxinb (dorsal inhibitory axon guidance protein b)
- drd4a (dopamine receptor D4a)
- evx1 (even-skipped homeobox 1)
- foxj1a (forkhead box J1a)
- foxn4 (forkhead box N4)
- gan (gigaxonin)
- gata2a (GATA binding protein 2a)
- gata3 (GATA binding protein 3)
- gli1 (GLI family zinc finger 1)
- ift54 (intraflagellar transport 54)
- igf1ra (insulin like growth factor 1a receptor)
- igf1rb (insulin like growth factor 1b receptor)
- insm1a (INSM transcriptional repressor 1a)
- isl1a (ISL LIM homeobox 1a)
- leo1 (LEO1 component of Paf1/RNA polymerase II complex)
- lhx1a (LIM homeobox 1a)
- lhx3 (LIM homeobox 3)
- lhx4 (LIM homeobox 4)
- mnx2b (motor neuron and pancreas homeobox 2b)
- neurog1 (neurogenin 1)
- nkx2-9 (NK2 homeobox 9)
- nkx2.2a (NK2 homeobox 2a)
- nkx6-2 (NK6 homeobox 2)
- nos1 (nitric oxide synthase 1 (neuronal))
- notch1a (notch receptor 1a)
- notch1b (notch receptor 1b)
- prdm12b (PR domain containing 12b)
- scgn (secretagogin, EF-hand calcium binding protein)
- sfpq (splicing factor proline/glutamine-rich)
- shha (sonic hedgehog signaling molecule a)
- smo (smoothened, frizzled class receptor)
- sox2 (SRY-box transcription factor 2)
- sspo (SCO-spondin)
- sulf2a (sulfatase 2a)
- tal2 (T-cell acute lymphocytic leukemia 2)
- tbx6 (T-box transcription factor 6)
- tcf7 (transcription factor 7)
- wnt8a (wingless-type MMTV integration site family, member 8a)
- ypel3 (yippee-like 3)
- zc4h2 (zinc finger, C4H2 domain containing)
- znf488 (zinc finger protein 488)

GO term: spinal cord development
The process whose specific outcome is the progression of the spinal cord over time, from its formation to the mature structure. The spinal cord primarily conducts sensory and motor nerve impulses between the brain and the peripheral nervous tissues.
Identifier: GO:0021510
Parent terms: is a animal gross anatomical part developmental process; part of central nervous system development
Child terms with annotated genes: spinal cord patterning (11); cell differentiation in spinal cord (45); dorsal spinal cord development (6); ventral spinal cord development (37); central canal development (5)
